Organism: Homo sapiens
Source: Enrichr library Rummagene signatures
Set type: gene sets mined from supplementary tables of open-access papers
Resource: https://rummagene.com/

Labelled down (17):
- ATG4C (autophagy related 4C cysteine peptidase)
- CCT4 (chaperonin containing TCP1 subunit 4)
- CMTM3 (CKLF like MARVEL transmembrane domain containing 3)
- DAP (death associated protein)
- DHX15 (DEAH-box helicase 15)
- EIF4G2 (eukaryotic translation initiation factor 4 gamma 2)
- ELOF1 (elongation factor 1)
- FOXK2 (forkhead box K2)
- GMNN (geminin DNA replication inhibitor)
- HNRNPDL (heterogeneous nuclear ribonucleoprotein D like)
- HSF2 (heat shock transcription factor 2)
- MAN1B1 (mannosidase alpha class 1B member 1)
- PTN (pleiotrophin)
- RACGAP1 (Rac GTPase activating protein 1)
- RNASEK (ribonuclease K)
- SFT2D1 (SFT2 domain containing 1)
- UBE2S (ubiquitin conjugating enzyme E2 S)

Set: PMC3102668-pone.0019774.s020.xls-LR3 Vs LR2-down Regulation-Human Gene
Study: PMC3102668
